Gene set: SUMOylation Of Chromatin Organization Proteins R-HSA-4551638
Species: Homo sapiens
Database: Enrichr library Reactome 2022
Set type: genes taking part in a curated pathway
Resource: https://reactome.org/download-data

Genes (57):
RANBP2, POM121, POM121C, CHD3, PIAS2, SCMH1, ZBED1, NUP160, SUMO1, NUP85, AAAS, HDAC2, CBX2, NUP155, NUP54, NUP35, SATB2, RNASE7, NUP133, NUP50, NUP98, NUP42, NUP153, NUP107, TPR,
NUP210, SEH1L, SATB1, PHC2, H4C15, COMMD3-BMI1, NUP214, CBX5, PIAS1, RNF2, NUP93, CBX4, L3MBTL2, SEC13, NUP88, HDAC1, UBE2I, NUP43, NUP188, SUMO2, NUP37, PHC3, PCGF2, NUP205, PHC1,
HDAC4, NUP58, RING1, NUP62, SUZ12, NDC1, CBX8
